congenital megabladder
Danio rerio, Alliance of Genome Resources disease annotations

A bladder disease characterized by a massively dilated urinary bladder with disruption of the smooth muscle in the wall of the bladder that has material basis in heterozygous mutation in the MYOCD gene on chromosome 17p12.

Identifier: DOID:0112014
Synonyms: MGBL
Parent terms: is a autosomal dominant disease; is a physical disorder; is a bladder disease
Evidence codes: IEA electronic annotation

Associated genes (1):
- myocd (myocardin): implicated via orthology, IEA based on MYOCD (Hsa), Myocd (Mmu)
